Organism: Homo sapiens
Source: Enrichr library Orphanet Augmented 2021
Set type: genes associated with a disease
Resource: http://www.orphadata.org/

Genes (101):
PSD2, MAPT, PPP2R2C, KCNA1, STMN4, GRM1, SCN2A, SRRM4, LGI3, ST8SIA3, PLPPR4, SLC17A7, CELF4, SYNPR, AC026369, SLC6A17, PTPRN, KCNC1, CABP1, SYT16, GABRA1, INSYN1, CHRNB2, CACNG3, CNTNAP5,
TTC9B, SYP, KCTD16, GABBR2, GAD2, NDRG4, CAMK2A, VSTM2A, UNC13A, CPLX2, EFR3B, TMEM130, CACNA1B, SHANK1, NFASC, AP3B2, KIAA1549L, GABRG2, CELF3, ELAVL3, PHF24, SCRT1, SNAP91, SLC12A5, TMEM179,
CDK5R2, SEPTIN3, GRM5, KSR2, MAP2, NSG2, APLP1, ASIC2, TCEAL6, KCNJ9, HPCA, TMEM59L, MAPK8IP2, GRIA2, INA, CLVS2, HTR5A, SH3GL2, SULT4A1, CNTN2, MMD2, SNAP25, TMEM151A, ATP2B3, SCD5,
SCN8A, SCN3B, SLC8A2, SNCB, CRHR1, FMN2, RGS7, BSN, SYT1, NMNAT2, CHD5, FRMPD4, OPCML, PHYHIP, ABCG4, CA10, STXBP1, KCNH1, ACTL6B, PCSK2, SPTBN4, C11orf87, CDH22, SPHKAP, AMER2,
TNR

Set: Progressive essential tremor-speech impairment-facial dysmorphism-intellectual disability-abnormal behavior syndrome ORPHA:457212
